Organism: Xenopus tropicalis
Source: Alliance of Genome Resources disease annotations
Evidence codes: IEA electronic annotation

Associated genes (1):
- cdkn2b (cyclin-dependent kinase inhibitor 2B): implicated via orthology, IEA based on CDKN2A (Hsa)

Disease: melanoma and neural system tumor syndrome
A syndrome characterized by predisposition to cutaneous melanoma and neural tumor (typically astrocytomas) development that has material basis in heterozygous mutation in the CDKN2A gene on chromosome 9p21.3.
Identifier: DOID:0111511
Synonyms: cutaneous malignant melanoma and cerebral astrocytoma; melanoma-astrocytoma syndrome
Parent terms: is a autosomal dominant disease; is a melanoma; is a syndrome; is a malignant astrocytoma
